GO term: negative regulation of microtubule polymerization
Species: Drosophila melanogaster
Database: Gene Ontology annotations
Description: Any process that stops, prevents, or reduces the frequency, rate or extent of microtubule polymerization.
Identifier: GO:0031115
Synonyms: down regulation of microtubule polymerization; down-regulation of microtubule polymerization; downregulation of microtubule polymerization
Parent terms: is a negative regulation of microtubule polymerization or depolymerization; is a regulation of microtubule polymerization; is a negative regulation of protein polymerization; is a negative regulation of supramolecular fiber organization
Regulates: negatively regulates microtubule polymerization
Aspect: biological process
Evidence codes: IMP mutant phenotype; ISS sequence or structural similarity

Genes annotated directly (2):
- Efa6 (Exchange factor for Arf 6): involved in, IMP PMID:31718774
- Tbcd (Tubulin-binding cofactor D): involved in, ISS
